Gene list: HOPS complex
Organism: Homo sapiens
Source: Enrichr library Jensen COMPARTMENTS
Set type: proteins located in a subcellular compartment
Resource: http://compartments.jensenlab.org/

Genes (110):
- MYH7 (myosin heavy chain 7)
- MON1A (MON1 vesicular trafficking associated A)
- PCSK1N (proprotein convertase subtilisin/kexin type 1 inhibitor)
- RGS1 (regulator of G protein signaling 1)
- ST8SIA2 (ST8 alpha-N-acetyl-neuraminide alpha-2,8-sialyltransferase 2)
- M6PR (mannose-6-phosphate receptor, cation dependent)
- GDI2 (GDP dissociation inhibitor 2)
- VPS18 (VPS18 core subunit of CORVET and HOPS complexes)
- STX17 (syntaxin 17)
- PROS1 (protein S)
- ABCB6 (ATP binding cassette subfamily B member 6 (LAN blood group))
- SERPINF1 (serpin family F member 1)
- VIPAS39 (VPS33B interacting protein, apical-basolateral polarity regulator, spe-39 homolog)
- RRAGC (Ras related GTP binding C)
- ZBTB16 (zinc finger and BTB domain containing 16)
- CD300C (CD300c molecule)
- ALPL (alkaline phosphatase, biomineralization associated)
- VAMP8 (vesicle associated membrane protein 8)
- CCZ1B (CCZ1B vacuolar protein trafficking and biogenesis associated)
- CAMLG (calcium modulating ligand)
- PIK3C3 (phosphatidylinositol 3-kinase catalytic subunit type 3)
- STIP1 (stress induced phosphoprotein 1)
- PDGFD (platelet derived growth factor D)
- PLEKHM1 (pleckstrin homology and RUN domain containing M1)
- ATP6V0B (ATPase H+ transporting V0 subunit b)
- VPS41 (VPS41 subunit of HOPS complex)
- STX7 (syntaxin 7)
- HOOK1 (hook microtubule tethering protein 1)
- RDX (radixin)
- RAB7A (RAB7A, member RAS oncogene family)
- NLRP6 (NLR family pyrin domain containing 6)
- RAB5C (RAB5C, member RAS oncogene family)
- PIKFYVE (phosphoinositide kinase, FYVE-type zinc finger containing)
- HLCS (holocarboxylase synthetase)
- VPS8 (VPS8 subunit of CORVET complex)
- PI3 (peptidase inhibitor 3)
- TBC1D24 (TBC1 domain family member 24)
- VPS39 (VPS39 subunit of HOPS complex)
- SCFD1 (sec1 family domain containing 1)
- YKT6 (YKT6 vesicular SNARE protein)
- AKTIP (AKT interacting protein)
- UBE2C (ubiquitin conjugating enzyme E2 C)
- PRPF3 (pre-mRNA processing factor 3)
- VTI1B (vesicle transport through interaction with t-SNAREs 1B)
- SACM1L (SAC1 like phosphatidylinositide phosphatase)
- NAPRT (nicotinate phosphoribosyltransferase)
- SNAP29 (synaptosome associated protein 29)
- GABARAPL2 (GABA type A receptor associated protein like 2)
- AGFG1 (ArfGAP with FG repeats 1)
- GABARAP (GABA type A receptor-associated protein)
- ARHGAP28 (Rho GTPase activating protein 28)
- H3BQ06
- LAMP1 (lysosome associated membrane protein 1)
- CACNA1F (calcium voltage-gated channel subunit alpha1 F)
- ARL8B (ARF like GTPase 8B)
- VPS33A (VPS33A core subunit of CORVET and HOPS complexes)
- HOOK2 (hook microtubule tethering protein 2)
- FHIP1B (FHF complex subunit HOOK interacting protein 1B)
- GLO1 (glyoxalase I)
- TMUB1 (transmembrane and ubiquitin like domain containing 1)
- RAB32 (RAB32, member RAS oncogene family)
- HPS6 (HPS6 biogenesis of lysosomal organelles complex 2 subunit 3)
- TP53INP1 (tumor protein p53 inducible nuclear protein 1)
- ATP6V0D1 (ATPase H+ transporting V0 subunit d1)
- RAB2A (RAB2A, member RAS oncogene family)
- WIPI1 (WD repeat domain, phosphoinositide interacting 1)
- FBLN1 (fibulin 1)
- VPS16 (VPS16 core subunit of CORVET and HOPS complexes)
- MIOS (meiosis regulator for oocyte development)
- NSF (N-ethylmaleimide sensitive factor, vesicle fusing ATPase)
- SRY (sex determining region Y)
- CKS2 (CDC28 protein kinase regulatory subunit 2)
- FLNA (filamin A)
- RAB24 (RAB24, member RAS oncogene family)
- CHMP2A (charged multivesicular body protein 2A)
- USE1 (unconventional SNARE in the ER 1)
- PLEKHM2 (pleckstrin homology and RUN domain containing M2)
- NMUR2 (neuromedin U receptor 2)
- RILP (Rab interacting lysosomal protein)
- VAMP7 (vesicle associated membrane protein 7)
- FYCO1 (FYVE and coiled-coil domain autophagy adaptor 1)
- CD4 (CD4 molecule)
- UVRAG (UV radiation resistance associated)
- GABARAPL1 (GABA type A receptor associated protein like 1)
- TGFBRAP1 (transforming growth factor beta receptor associated protein 1)
- AOX1 (aldehyde oxidase 1)
- GDI1 (GDP dissociation inhibitor 1)
- CLEC16A (C-type lectin domain containing 16A)
- FAM107A (family with sequence similarity 107 member A)
- CCZ1 (CCZ1 vacuolar protein trafficking and biogenesis associated)
- DEFB1 (defensin beta 1)
- ATP6V0D2 (ATPase H+ transporting V0 subunit d2)
- FIG4 (FIG4 phosphoinositide 5-phosphatase)
- TTC1 (tetratricopeptide repeat domain 1)
- DNAJC2 (DnaJ heat shock protein family (Hsp40) member C2)
- MSN (moesin)
- SEH1L (SEH1 like nucleoporin)
- EEF1A1 (eukaryotic translation elongation factor 1 alpha 1)
- RAB5A (RAB5A, member RAS oncogene family)
- VPS33B (VPS33B late endosome and lysosome associated)
- STX8 (syntaxin 8)
- WIPI2 (WD repeat domain, phosphoinositide interacting 2)
- HOOK3 (hook microtubule tethering protein 3)
- RUBCN (rubicon autophagy regulator)
- BLOC1S6 (biogenesis of lysosomal organelles complex 1 subunit 6)
- EZR (ezrin)
- MYBPC1 (myosin binding protein C1)
- TRAPPC8 (trafficking protein particle complex subunit 8)
- GPX3 (glutathione peroxidase 3)
- ATP6V1H (ATPase H+ transporting V1 subunit H)
